GO term: perichromatin fibrils
Species: Rattus norvegicus
Database: Gene Ontology annotations
Description: Structures of variable diameter visible in the nucleoplasm by electron microscopy, mainly observed near the border of condensed chromatin. The fibrils are enriched in RNA, and are believed to be sites of pre-mRNA splicing and polyadenylylation representing the in situ form of nascent transcripts.
Identifier: GO:0005726
Parent terms: is a cellular anatomical structure; part of nuclear chromosome; part of chromatin
Aspect: cellular component
Evidence codes: IDA direct assay; IEA electronic annotation; ISO sequence orthology

Genes annotated directly (8):
- Smarca4 (SWI/SNF related BAF chromatin remodeling complex subunit ATPase 4): located in, ISO
- Nufip1 (nuclear FMR1 interacting protein 1): located in, IEA; ISO
- Cpsf6 (cleavage and polyadenylation specific factor 6): located in, ISO
- Trim24 (tripartite motif-containing 24): located in, IEA; ISO
- Clock (clock circadian regulator): located in, IDA PMID:16208722
- Dhx9 (DExH-box helicase 9): located in, IEA; ISO
- Tardbp (TAR DNA binding protein): located in, IDA PMID:19539030
- Srsf2 (serine and arginine rich splicing factor 2): located in, IDA PMID:19321046
